Regulation of Protein Localization to Plasma Membrane (GO:1903076)
Homo sapiens, Enrichr library GO Biological Process 2026

Set type: genes annotated to a Gene Ontology biological process
Resource: http://www.geneontology.org/

Genes (95):
WNK4 RANGRF SIRT6 DDI2 CIB1 LGALS3 STX7 SPTBN1 NUMB AGR2 CLTC WNK3 WNK1 NRXN1 MMP14 CDK5 DPP10 EPHA2 IFNG EPHB2 PRKCH DSG1 VAMP8 CAMK2B ABI3
AKAP5 EGFR PPP2R5A STAC AP2M1 CAMK2A LRP1 CAMK2D STX3 INS AR PDPK1 EPHA3 PRKCE GPER1 TGFB1 MEST KIF5B STX8 CNPY4 ARF6 AKT1 PPFIA1 PRKCI PIK3R1
ARHGEF16 MRAP VTI1B LRRC15 DLG1 TMEM59 PGRMC1 BCL2L1 PKP1 ZDHHC8 VPS4A ZDHHC7 ITGB1 DAB2 ZDHHC2 RAMP3 SORBS1 STX4 SQSTM1 ZDHHC5 APPL1 RHOG LDLRAP1 VAMP4 CLIP3
MRAP2 STAC2 LGALS13 ATP2B4 ACTB CAMK2G TMBIM1 SFN NKD2 GBP1 CLN3 PTPN9 TNF PLS1 STAC3 ITGA3 TREM2 PID1 PICALM RHOQ
